Organism: Rattus norvegicus
Source: Gene Ontology annotations
Aspect: biological process
Evidence codes: IBA biological aspect of ancestor

Genes annotated directly: involved in, IBA (6):
Exosc10, Exosc2, Exosc3, Exosc8, Exosc9, Zcchc7

GO term: TRAMP-dependent tRNA surveillance pathway
A nuclear tRNA surveillance pathway, dependent on the TRAMP exosome adaptor and the nuclear exosome.
Identifier: GO:0071038
Parent terms: is a nuclear RNA surveillance; is a tRNA surveillance
